Organism: Rattus norvegicus
Source: Rat Genome Database disease ontology annotations
Evidence codes: ISO sequence orthology

Genes annotated directly (1):
- Dysf (dysferlin): ISO from OMIM; ISO from ClinVar PMID:11198284; ISO from CTD PMID:15535137

Disease: distal myopathy with anterior tibial onset
A distal myopathy that is characterized by onset at 14-28 years of age starting first in the anterior tibial muscles and involving both upper and lower proximal muscles that has material basis in homozygous mutation in the gene encoding dysferlin (DYSF) on chromosome 2p13.
Identifier: DOID:0111187
Synonyms: distal muscular dystrophy with anterior tibial onset; DMAT
Parent terms: is a autosomal recessive disease; is a distal myopathy
